# NONHSAG009574

Organism: Homo sapiens
Source: miEAA, NPInter mature

microRNAs (2):
hsa-miR-379-3p, hsa-miR-487b-3p
